Fructose Metabolism
Homo sapiens, PathWhiz, Enrichment Map gene sets

Identifier: PW002390

Genes (9):
FBP26, FBXO43, HK1, HK2, PFK26, PFK27, PGI1, SOR1, SUC2
